# ciliary membrane

Organism: Danio rerio
Source: Gene Ontology annotations
Aspect: cellular component
Evidence codes: IBA biological aspect of ancestor; IEA electronic annotation; ISS sequence or structural similarity

The portion of the plasma membrane surrounding a cilium.

Genes annotated directly (8):
- tmem231 (transmembrane protein 231): is active in, IBA | located in, ISS; IEA
- mosmoa (modulator of smoothened a): is active in, IBA
- tmem17 (transmembrane protein 17): located in, ISS; IEA
- arl13a (ARF like GTPase 13A): is active in, IBA
- mosmob (modulator of smoothened b): is active in, IBA | located in, ISS; IEA
- zgc:112294 (zgc:112294): located in, ISS; IEA
- bbip1 (BBSome interacting protein 1): is active in, IBA
- arl13b (ARF like GTPase 13B): is active in, IBA | located in, ISS; IEA

Genes annotated directly: located in, IEA (16):
adcy3a adcy3b arl6 bbs2 bbs4 bbs5 drd1a drd5a gpr161a mc4r micall2b ptch2 septin2 smo snap29 zgc:63587

Further genes annotated to more specific terms (2):
gucy2d, pde6a

Identifier: GO:0060170
Synonyms: cilial membrane; cilium membrane
Parent terms: is a cell projection membrane; is a bounding membrane of organelle; part of cilium
Child terms with annotated genes: photoreceptor outer segment membrane (2); non-motile cilium membrane (3)
